Transcription factor: ZNF578 (zinc finger protein 578)
Species: Homo sapiens
Database: ChEA3 tissue library, heart
Content: genes co-expressed with the factor in samples of this tissue

Co-expressed genes (300):
ZNF845 ERCC8 HAUS2 CTD-2331H12.8 ZNF816 WDR89 ZNF322 MTERF1 ZNF28 CSNK1G1 USP3 TAF1A TMEM260 ZNF761 WRN LL22NC03-80A10.6 ZNF773 GNPNAT1 ZNF876P PARG POLR1E EIF2AK3 ANKRD18EP ZNF829 ZBTB35
ZNF701 KIF27 ACVR2A NBPF3 RP11-611L7.2 IFT70B CTTNBP2NL CCDC148 ROCK1 HSPA14 SHQ1 ALG10 ZNF137P ZNF286B FAM86B3P ZNF718 HLA-L ZNF273 BRI3BP NOL10 EXO5 SLC30A5 LRRC37A17P CREB1 CHST6
RCAN3 TANGO6 DNAAF4 NANP ZKSCAN7 PRIM2 CTD-2116N17.1 ELOA IQCH ZSCAN32 ZNF518A TMF1 TPTEP1 C1QTNF3-AMACR RP11-231I13.2 CASP8AP2 RP11-113D6.10 SUGT1 DFFB PRPF18 NBPF12 NBPF1 IFT38 RP11-611O2.3 RP1-152L7.5
SUZ12P1 FAM91A1 OBI1 BMS1 ARAP2 ZNF433 SLC25A51 RNF2 TLCD4-RWDD3 SYT16 CDC14A DTWD1 PRR4 FUT4 LRRC37BP1 SENP8 MACC1 IFT70A RP11-632K20.2 MRPS31P4 METTL6 ZNF23 SLC50A1 ZNF600 TCTN2
GPN1 EBPL UBXN8 C5orf34 TTC5 ZNF525 CDYL2 CTB-75G16.1 RP11-465B22.3 ZRANB1 RP11-467J12.4 OR7E12P PARGP1 ZNF154 ZNF19 SEC22B FABP7 API5 FAM86B1 EAF1 RP11-453E17.3 PDXDC1 SAXO2 SYNE4 ZNF550
UBE2Q2P2 IL21R EIF4BP6 MGAT2 STX6 RCL1 CIBAR1 MED6 MNAT1 TAOK1 AC025335.1 ADAM21 SLC25A15 HSD17B6 SMG1P6 RP11-345P4.6 ZNF778 RAB40A STXBP4 ZNF337 NFATC3 BEST4 AC007040.11 FAM86EP THUMPD3
SCAMP1 GUSBP2 IQANK1 ANKRD18CP DUSP18 ZNF267 BBS12 ZFAT BRD3OS UBE2Q2 RSRC1 ZNF256 KLRA1P OIP5 JRK VDAC1P8 RPS18P9 RP11-618P13.1 RP11-27I1.4 WDR70 AC023908.1 ZNF57 ATP6AP1L AC011043.1 TMEM128
GTF2IP7 TPTE2P6 LRRC74BNL ENPP7P2 FSIP1 ERMAP UPK1A STON1-GTF2A1L PDPK2P DNAI4 OR2A9P AC092835.2 NAALADL2 SPTY2D1 TRHDE PDXDC2P PPFIA1 MCPH1 C21orf91 FAM86C1P MED18 NSUN3 RP11-507M3.1 ZC3H12B ITPRID1
DGCR5 BMS1P2 GCSHP5 TPTE2P2 LSM11 FLVCR2 BMS1P4 AKAP17BP RP11-98J23.2 RP11-295P9.13 UCHL3 ZC3H10 STRIP1 NT5C1B DET1 SLC6A17 SPECC1L-ADORA2A FLG ANOS2P DONSON LMO7DN CENPBD1P RPL23AP2 ANKRD6 FER1L5
RP11-65B7.2 XX-CR54.1 ANKRD13C-DT TMPRSS11BNL CHRNA5 CLUHP3 CYP27B1 HAPSTR1 L3HYPDH SLC71A3P RP11-206L10.8 FAM86HP RP11-466F5.6 RP11-680E19.1 CD99P1 HMGN2P46 ALG1L2 RP11-815J4.6 ZDHHC20 CC2D2B KRT18P7 RP11-515E23.1 WARS2 ZCCHC18 KCNE3
RP11-656G20.1 Z97634.3 ITPRIPL2 AF011889.5 TRIM17 OVCH1 CH17-13I23.3 SLC9C2 EDRF1 RP1-283E3.4 SLX4 PTPRVP LASP1NB LRRC37B CCDC200 RP11-15B24.5 ANKEF1 AC156455.2 UBE2Q2P1 KCNJ13 RP11-481A20.10 HSD3BP5 ZNF549 ZYG11A KCTD14
SLC44A3-AS1 OR6E1P RP11-464D20.2 RSU1P2 ZNF569 PCED1B ATP6V0D2 FAM187A YAP1 RP11-77K12.5 TCAF2P1 MFAP3 RP11-848P1.9 DNAH14 BEAN1 LRRC37A15P ALX3 ZNF883 SHISAL2A AC011043.2 AC011841.1 TSNAX-DISC1 LINC03124 OR2C3 AC093642.5
